Relations of Homo sapiens RAB34 in curated interaction databases, through Pathway Commons

RAB34 interacts with AKAP1 (BioGRID) [PMID 34079125]; ATF2 (BIND) [PMID 15546613]; BCL6 (BIND) [PMID 15531890, 15577913]; BRCA1 (BioGRID) [PMID 34591612]; CA8 (IntAct/BioGRID) [PMID 25910212]; CBX6 (IntAct/BioGRID) [PMID 30021884]; CCNF (BioGRID) [PMID 36114006]; CEBPA (BioGRID) [PMID 18239623]; CMAHP (IntAct) [PMID 30021884]; CTNNB1 (BIND) [PMID 15304487]; DIAPH1 (IntAct/BioGRID) [PMID 26496610]; DUSP21 (BioGRID) [PMID 27432908]; DUSP23 (BioGRID) [PMID 27432908]; DUSP7 (BioGRID) [PMID 28675297]; E2F1 (BIND) [PMID 10766737, 11799066, 11799067]; E2F2 (BIND) [PMID 10766737]; E2F3 (BIND) [PMID 10766737]; E2F4 (BIND) [PMID 10766737, 11799066, 11799067, 15525513, 15782160]; ENO1 (BioGRID) [PMID 22658674]; EPHX1 (IntAct/BioGRID) [PMID 28514442, 33961781]; ESD (BioGRID) [PMID 30021884]; ESR1 (BIND) [PMID 15304487]; ETF1 (IntAct/BioGRID) [PMID 30021884]; ETS2 (BIND) [PMID 12637547]; FLCN (BioGRID) [PMID 28656962].
RAB34 interacts with GDI1 (IntAct/BioGRID) [PMID 26496610, 28514442, 33961781]; GPC3 (BioGRID) [PMID 33961781]; HERC2 (BioGRID) [PMID 25476789]; HSD3B7 (BioGRID) [PMID 34079125]; HSPA1A (BioGRID) [PMID 32687490]; HSPA1B (BioGRID) [PMID 32687490]; HSPA7 (BioGRID) [PMID 32687490]; IL12RB2 (IntAct/BioGRID) [PMID 30021884]; JUN (BIND) [PMID 15546613]; LAMP1 (BioGRID) [PMID 34079125]; LMNA (BioGRID) [PMID 32344865]; MAD2L2 (IntAct/BioGRID) [PMID 29656893]; MARCKS (BioGRID) [PMID 30942445]; MBD2 (BIND) [PMID 14633992]; MEN1 (BioGRID) [PMID 23508102]; MKX (IntAct/BioGRID) [PMID 30021884]; MOV10 (BioGRID) [PMID 22658674]; MYC (BioGRID) [PMID 29467282]; NCOA3 (BIND) [PMID 15788656]; NCOR1 (BIND) [PMID 15531890, 15788656]; NCOR2 (BIND) [PMID 15531890]; NME2P1 (BioGRID) [PMID 33961781]; NOX1 (BioGRID) [PMID 33961781]; NPC1 (BioGRID) [PMID 33144569]; NUP35 (BioGRID) [PMID 32344865].
RAB34 interacts with NXF1 (BioGRID) [PMID 22658674]; OR4F21 (IntAct/BioGRID) [PMID 30021884]; PALS1 (IntAct) [PMID 33845483]; PHB1 (BioGRID) [PMID 27025967]; PLD3 (BioGRID) [PMID 35007762]; PLD6 (BioGRID) [PMID 35007762]; PLEKHA4 (BioGRID) [PMID 31091453]; PTPRO (BioGRID) [PMID 27432908]; RAB11A (BioGRID) [PMID 34079125]; RABGAP1L (BioGRID) [PMID 16923123]; RAC1 (BioGRID) [PMID 31871319]; RALA (BioGRID) [PMID 24056301]; RAP1GDS1 (IntAct/BioGRID) [PMID 26186194, 28514442, 33961781]; RBL2 (BIND) [PMID 10766737, 15525513, 15861133]; RHOA (BioGRID) [PMID 31871319]; RHOB (BioGRID) [PMID 31871319]; RHOF (BioGRID) [PMID 31871319]; RHOG (BioGRID) [PMID 31871319]; RILP (BioGRID/HPRD) [PMID 12475955, 33961781]; RNF4 (BioGRID) [PMID 29180619]; RYBP (IntAct) [PMID 34316702]; SMAD1 (BIND/HPRD) [PMID 15761153]; SMAD2 (BIND) [PMID 15761153]; SMAD4 (BIND/HPRD) [PMID 15761153]; SNX11 (IntAct/BioGRID) [PMID 28514442, 33961781].
RAB34 interacts with SRC (BIND) [PMID 15788656]; SSR1 (BioGRID) [PMID 34079125]; STAU1 (BioGRID) [PMID 36232890]; TAF1 (BIND) [PMID 15988478]; TGFA (BioGRID) [PMID 33961781]; TGFBR1 (BIND) [PMID 15761153]; TGOLN2 (BioGRID) [PMID 35696571]; TMT1A (BioGRID) [PMID 34079125]; TRIM67 (BioGRID) [PMID 36215168]; VIRMA (BioGRID) [PMID 29507755]; WBP2 (IntAct/BioGRID) [PMID 30021884]; ZBP1 (IntAct/BioGRID) [PMID 30021884]; ZC3H13 (IntAct/BioGRID) [PMID 30021884].